absent ciliary body
Mus musculus, Mouse Genome Informatics, Mammalian Phenotype annotations of single-gene genotypes

absence of the thickened portion of the vascular tunic, which lies between the choroid and the iris

Identifier: MP:0013742
Parent terms: is a abnormal ciliary body morphology

Genes whose perturbation gives this phenotype (3):
- Foxf2 (forkhead box F2): Foxf2<W174R>/Foxf2<W174R> PMID:22022403
- Frem2 (Fras1 related extracellular matrix protein 2): Frem2<em1Hali>/Frem2<em2Hali> PMID:30802441
- Mab21l1 (mab-21-like 1): Mab21l1<tm1Nao>/Mab21l1<tm1Nao> PMID:12642482
